Organism: Rattus norvegicus
Source: Rat Genome Database Pathway Ontology annotations
Evidence codes: ISO sequence orthology

Genes annotated directly: ISO from SMPDB (30):
- Hmgcs2 (3-hydroxy-3-methylglutaryl-CoA synthase 2)
- Acaa2 (acetyl-CoA acyltransferase 2)
- Hsd17b10 (hydroxysteroid (17-beta) dehydrogenase 10)
- Oxct1 (3-oxoacid CoA transferase 1)
- Abat (4-aminobutyrate aminotransferase)
- Bckdhb (branched chain keto acid dehydrogenase E1 subunit beta)
- Aox1 (aldehyde oxidase 1)
- Bcat1 (branched chain amino acid transaminase 1)
- Pccb (propionyl-CoA carboxylase subunit beta)
- Pcca (propionyl-CoA carboxylase subunit alpha)
- Acadm (acyl-CoA dehydrogenase medium chain)
- Aldh2 (aldehyde dehydrogenase 2 family member)
- Acads (acyl-CoA dehydrogenase short chain)
- Acat1 (acetyl-CoA acetyltransferase 1)
- Bckdha (branched chain keto acid dehydrogenase E1 subunit alpha)
- Mmut (methylmalonyl-CoA mutase)
- Mcee (methylmalonyl CoA epimerase)
- Mccc1 (methylcrotonyl-CoA carboxylase subunit 1)
- Dbt (dihydrolipoamide branched chain transacylase E2)
- Hibadh (3-hydroxyisobutyrate dehydrogenase)
- Acadsb (acyl-CoA dehydrogenase, short/branched chain)
- Echs1 (enoyl-CoA hydratase, short chain 1)
- Aldh6a1 (aldehyde dehydrogenase 6 family, member A1)
- Ivd (isovaleryl-CoA dehydrogenase)
- Auh (AU RNA binding methylglutaconyl-CoA hydratase)
- Hibch (3-hydroxyisobutyryl-CoA hydrolase)
- Acad8 (acyl-CoA dehydrogenase family, member 8)
- Mccc2 (methylcrotonyl-CoA carboxylase subunit 2)
- Dld (dihydrolipoamide dehydrogenase)
- Hmgcl (3-hydroxy-3-methylglutaryl-CoA lyase)

Further genes annotated to more specific terms (5):
Acaca, Acss1, Acss3, Ldhal6b, Mlycd

Pathway: methylmalonic acidemia pathway
An inherited condition resulting from alterations in the metabolic pathway whereby methylmalonyl-coenzyme A (CoA) is converted into succinyl-CoA.
Identifier: PW:0001810
Synonyms: methylmalonic acidemia disease pathway
Parent terms: is a inborn error of amino acid metabolism pathway
Child terms with annotated genes: methylmalonic aciduria, cobalamin-related pathway (19)
